Cell type: Platelet, Spleen
Species: Homo sapiens
Database: CellMarker 2.0
Cell Ontology: CL:0000233
Papers: scRNA-seq assessment of the human lung, spleen, and esophagus tissue stability after cold preservation. Genome biology 2020 (PMID 31892341)
Tissue: Spleen
Condition: normal

Marker genes (2):
- GP9 (glycoprotein IX platelet): experiment (PMID 31892341)
- PF4 (platelet factor 4): experiment (PMID 31892341)
